Fetal Distress
Homo sapiens, Harmonizome dataset DisGeNET Gene-Disease Associations

Link: https://www.disgenet.org/browser/0/1/0/C0015930
Set type: disease
Association: gene-disease associations curated from genetic association studies
Measurement: genetic association by data aggregation from genome-wide association and other genetic association studies

Genes (44):
NDUFS7, NDUFB10, NDUFV2, OXT, NDUFB9, ATP8B1, EPOR, FOXRED1, MT-ND1, NDUFAF4, NDUFS2, IL6, PTPRC, ALG8, IL1RN, OSTM1, KCNQ1, NDUFA1, NDUFA6, TMEM126B, EPO, ABCB4, SLC6A9, NDUFB11, NDUFS6,
NUBPL, HSD11B2, RPL11, NDUFAF2, NDUFV1, NDUFB3, SON, MT-ND2, MT-ND3, NDUFAF3, ALDH7A1, NDUFS1, NDUFAF1, NDUFS8, NDUFAF5, NDUFA11, NDUFS3, TIMMDC1, NDUFS4
